Organism: Homo sapiens
Source: miEAA, NPInter mature

microRNAs (2):
hsa-miR-149-3p, hsa-miR-378a-5p

microRNA set: EEF1B2
